Organism: Homo sapiens
Source: Enrichr library DisGeNET
Set type: genes associated with a disease
Resource: https://www.disgenet.org

Genes (34):
- AFA (ankyloblepharon filiforme adnatum)
- IGH (immunoglobulin heavy locus)
- CGB8 (chorionic gonadotropin subunit beta 8)
- SERPINB2 (serpin family B member 2)
- NEUROD2 (neuronal differentiation 2)
- CNDP2 (carnosine dipeptidase 2)
- BIRC3 (baculoviral IAP repeat containing 3)
- GH1 (growth hormone 1)
- GHR (growth hormone receptor)
- BCL6 (BCL6 transcription repressor)
- SHH (sonic hedgehog signaling molecule)
- LGALS13 (galectin 13)
- APOA1 (apolipoprotein A1)
- HTC2 (hypertrichosis 2 (generalized, congenital))
- PAPPA (pappalysin 1)
- MYC (MYC proto-oncogene, bHLH transcription factor)
- SERPINB5 (serpin family B member 5)
- NOTCH1 (notch receptor 1)
- MTHFR (methylenetetrahydrofolate reductase)
- AFP (alpha fetoprotein)
- KCNMA1 (potassium calcium-activated channel subfamily M alpha 1)
- CGA (glycoprotein hormones, alpha polypeptide)
- PGF (placental growth factor)
- APCDD1 (APC down-regulated 1)
- MALT1 (MALT1 paracaspase)
- DNAH8 (dynein axonemal heavy chain 8)
- CD38 (CD38 molecule)
- PAEP (progestagen associated endometrial protein)
- CGB5 (chorionic gonadotropin subunit beta 5)
- BCL2 (BCL2 apoptosis regulator)
- CGB3 (chorionic gonadotropin subunit beta 3)
- ZFY (zinc finger protein Y-linked)
- TP53 (tumor protein p53)
- VAPA (VAMP associated protein A)

Gene list: Complete trisomy 18 syndrome
